mucus secretion (GO:0070254)
Homo sapiens, miEAA, GO Annotations indirect mature

microRNAs (90):
- hsa-miR-520b-3p
- hsa-miR-4314
- hsa-miR-202-3p
- hsa-miR-29a-5p
- hsa-miR-6833-3p
- hsa-miR-1286
- hsa-miR-569
- hsa-miR-302c-3p
- hsa-miR-372-3p
- hsa-miR-98-5p
- hsa-miR-455-3p
- hsa-miR-4753-3p
- hsa-miR-4428
- hsa-miR-7110-3p
- hsa-miR-449b-3p
- hsa-miR-5692a
- hsa-miR-4722-5p
- hsa-miR-875-3p
- hsa-miR-520c-3p
- hsa-miR-6861-5p
- hsa-miR-5093
- hsa-miR-381-5p
- hsa-miR-519c-3p
- hsa-miR-519a-3p
- hsa-miR-3202
- hsa-miR-3137
- hsa-miR-4691-3p
- hsa-miR-6128
- hsa-miR-3916
- hsa-miR-34a-5p
- hsa-miR-19a-3p
- hsa-miR-6832-5p
- hsa-miR-382-5p
- hsa-miR-4782-5p
- hsa-miR-4768-5p
- hsa-miR-495-5p
- hsa-miR-605-3p
- hsa-miR-302e
- hsa-miR-373-3p
- hsa-miR-4533
- hsa-miR-3920
- hsa-miR-3978
- hsa-let-7e-5p
- hsa-miR-193b-3p
- hsa-miR-302a-3p
- hsa-miR-4732-5p
- hsa-miR-155-5p
- hsa-miR-520e-3p
- hsa-let-7b-5p
- hsa-miR-16-5p
- hsa-miR-597-3p
- hsa-miR-7-5p
- hsa-miR-302b-3p
- hsa-miR-3910
- hsa-miR-6809-3p
- hsa-miR-130b-5p
- hsa-miR-302d-3p
- hsa-miR-30a-5p
- hsa-miR-5700
- hsa-miR-7156-3p
- hsa-miR-365a-3p
- hsa-miR-197-3p
- hsa-miR-4524b-3p
- hsa-miR-4678
- hsa-miR-365b-3p
- hsa-miR-34c-5p
- hsa-miR-877-5p
- hsa-miR-6817-3p
- hsa-miR-4766-5p
- hsa-miR-519b-3p
- hsa-miR-873-5p
- hsa-miR-20b-3p
- hsa-miR-6776-5p
- hsa-miR-203a-5p
- hsa-miR-152-5p
- hsa-miR-6859-5p
- hsa-miR-381-3p
- hsa-miR-520d-3p
- hsa-miR-206
- hsa-miR-1299
- hsa-miR-3125
- hsa-miR-5706
- hsa-miR-182-3p
- hsa-miR-516b-5p
- hsa-miR-335-5p
- hsa-miR-6873-3p
- hsa-miR-124-3p
- hsa-miR-520a-3p
- hsa-miR-7977
- hsa-miR-19b-3p
